Transcription factor: ZNF780A (zinc finger protein 780A)
Species: Homo sapiens
Database: TransmiR v3, ChIP-seq

Level 1: binding at a predicted promoter (1):
hsa-mir-12136

Level 2: binding at a promoter supported by high-throughput data (1):
- hsa-mir-612
